# autosomal recessive nonsyndromic deafness 21

Organism: Homo sapiens
Source: Alliance of Genome Resources disease annotations
Evidence codes: IAGP association of genotype and phenotype

An autosomal recessive nonsyndromic deafness that is characterized by prelingual onset with severe to profound, stable hearing loss and has material basis in mutation in the TECTA gene on chromosome 11q23.3.

Associated genes (1):
- TECTA (tectorin alpha): implicated, IAGP

Identifier: DOID:0110479
Synonyms: autosomal recessive deafness 21; autosomal recessive nonsyndromic hearing loss 21; DEAFNESS, NEUROSENSORY AUTOSOMAL RECESSIVE 21; DFNB21
Parent terms: is a autosomal recessive nonsyndromic deafness
